# generalized epilepsy with febrile seizures plus 9

Organism: Mus musculus
Source: Alliance of Genome Resources disease annotations
Evidence codes: IEA electronic annotation

A generalized epilepsy with febrile seizures plus that has material basis in heterozygous mutation in STX1B on chromosome 16p11.2.

Associated genes (1):
- Stx1b (syntaxin 1B): implicated via orthology, IEA based on STX1B (Hsa)

Identifier: DOID:0111301
Synonyms: GEFS+9; GEFS+, type 9; GEFSP9; generalised epilepsy with febrile seizures plus 9; generalised epilepsy with febrile seizures plus type 9; generalized epilepsy with febrile seizures plus, type 9
Parent terms: is a generalized epilepsy with febrile seizures plus
